Organism: Homo sapiens
Source: Harmonizome dataset GWASdb SNP-Disease Associations
Set type: disease
Association: gene-disease associations by manual GWAS curation
Measurement: genetic association by data aggregation from genome-wide association and other genetic association studies

Genes (1092):
DISC1, NEDD4, UBE2A, SPON1, LRRC20, CNTN4, TACR1, WDR41, COL21A1, GIT2, TRIM9, NAALADL2, SLC24A3, DRC1, EFCAB11, MYO9A, MCC, CCSER1, VGLL4, KIF13B, ANKS1B, SMG6, NALCN, CACNB2, TPD52,
PVT1, DIRC3, NRXN1, PAX6-AS1, PRRC2A, PCSK5, GARNL3, PTPRG, CCND3, NCOA2, EMP2, FLJ33534, GMDS, RAB10, SENP8, ROBO2, ADAM12, PIEZO2, CSMD2, C4orf17, GRAMD2A, WWOX, COL4A3, FARP1, MAD1L1,
FAM107B, TSNARE1, SYT1, SDCCAG8, RSU1, BICD1, TRIM26, LOC643339, MRM2, BTN3A2, ITGA9, ITIH5, ITIH2, LOC285819, SGIP1, BTN2A1, CAMK1D, WNT16, ITIH1, CSMD1, FAM3C, ADAMTS16, UGDH, ST6GALNAC3, PGBD1,
LIAS, BORCS7-ASMT, RPL9, ITIH3, CACNA1C, NKAPL, RBFOX1, AGBL1, ST3GAL1, TSPAN18, LRRFIP1, TBXAS1, TTC33, MIR137HG, ZZEF1, ZKSCAN4, NOTCH4, LSM1, LPP, CDH13, LAMP3, PLPP1, SH3PXD2A, KCNJ6, TCF4,
PTPRD, PRKAA1, SLCO1B1, PALS2, WRN, ADGRL3, CUL5, CPED1, NOS1AP, GABRB1, FBLN2, NT5C2, CNNM2, FGGY, ANK3, QTMAN, AMBRA1, SYNE1, GRIN2A, TTLL11, GNL3, SEZ6L, HHAT, QPCT, SMG1,
POLR1H, PDZK1, CMTM8, SLCO6A1, FTCDNL1, LOC100128714, MEIS2, MPC2, AS3MT, ZEB2, FMNL2, PPP2R2B, MTRFR, AKT3, WHRN, ZBTB20, RORA, KYNU, ADGRV1, MROH2A, TENM4, RENBP, ZSWIM6, PDE4D, CACHD1,
CTIF, PRKAR2B, ITIH4, SRR, EHF, TMEM132D, LOC643542, AGAP1, CHST11, HLA-DQA1, FHOD3, PIK3C2A, SPOPL, SLC26A9, SOX5, SLC17A1, TNIP1, ADAMTSL3, SGCD, SLC17A3, MMP16, POM121L2, NTM, CLMN, MUCL3,
NFKB1, ZNF804A, CNTNAP2, RNF144A, NEURL1, MTHFR, CCDC88C, FEZ1, GABRB3, ASTN2, IFT74, CACNA1S, MYO18B, PPA2, PHF8, ZNF202, GRM7, ARHGAP4, DRD2, HUNK, GPR137B, CNTNAP5, PPARD, RERE, CKLF,
HK2, FOXN3, CHST8, BCL9, BRD2, LRRC4C, SPTLC1, PLAA, FXR1, AK3, B3GALT5, NFATC2, CTNNA3, NCKAP5, ATF7IP2, DLC1, ATXN1, DIPK1A, NTRK3, BTN2A2, TRAIP, FLOT1, DECR1, MECP2, TBC1D2B,
RELN, SNX29, EML5, ADAM19, PGPEP1, ZFP90, BPI, LYZL4, MAP3K9, KCNMB2, CCDC60, TMEM245, SPAG16, PRKCZ, SAA2, EFHD1, USHBP1, MYRIP, RYR1, GPSM3, CUL9, COL25A1, BABAM1, SYK, GRID1,
TAOK2, SHISA9, KIF21B, RFX2, NRG3, CALN1, PALB2, EFNA5, SLCO3A1, NUBPL, RYR2, ERBB4, DOCK3, RBM15B, TRIM71, SNORC, MSH5, PIK3C2G, IFT88, MSRA, ITSN2, CERKL, NLRC5, ACSM1, PAQR5,
TRPM1, ABCD1, PID1, CELF4, KIRREL3, SMARCA2, ARHGAP8, PLCB2, PALLD, VAT1L, MXRA5, OR5M1, PSORS1C2, CDIP1, WNT7A, RPL5, LINC00299, KIF26B, VPS13C, NKAIN2, TTC21B, NPAS3, CACNA2D3, FTO, PPFIA2,
SMARCAD1, COL4A2, ATP6V1B2, SEMA3A, MRTFA, ADIPOR2, AGBL3, AKAP9, LIAT1, CUX1, CAAP1, RNLS, CBX2, ATP8A2, NR2F6, TRPM8, GLT8D1, ZMIZ1, CACNA2D1, BMAL1, DMD, NGF, GRIK1, KAT2B, TRAF3,
KMT2A, ARHGAP31, TTC39B, CELF5, HLA-DOB, NLGN4X, ACSL6, MAST4, FMO6P, PIAS3, ARFGEF3, ANO4, MTARC2, FBXO11, COL28A1, ERC2, ADAMTS6, TNIK, AHI1, RAD54L2, ZCCHC14, KCNJ11, LARGE1, ANKEF1, ZNF831,
NREP, PRPF3, CTNND2, BCAS1, SPINDOC, SNX8, TTL, TMTC1, CLEC17A, KDM4C, IFT172, TTC1, ARAP1, PTPN21, SULT6B1, SLC35F4, LINC02906, COMMD10, HDAC4, TRIM44, MYOM2, DOCK6, RIPOR2, PTPRN2, DDX31,
MTMR9LP, PRSS35, C14orf39, FMO3, GPC6, CRYBB1, LINC00558, NCAM1, ZFYVE28, SNTB1, P2RY6, SCAND3, CHST12, APP, GTF3C4, TXNRD2, SCN1A, SNAP91, ADAMTS19, WWC3, S100Z, BEAN1, PRORP, DTNA, TMEM252,
MYH13, BCAP31, MYO5B, LYVE1, MAGI2, CYFIP2, EDNRB, ITPR1, ZNF518A, MTSS1, EPB41L4B, ERG, CFH, ADRA1B, EVPL, LINC03033, MSI2, STK4, JARID2, ANK2, TNNI3K, COL2A1, LUZP2, ARHGAP26, NRG1,
GRM8, IQCC, ATP2B2, MFN2, ARL15, PPP1R36, ELP3, EPG5, PLCG2, LOC100507564, SLC2A9, VIPR1, STX18, FHIT, GABBR2, ALG5, TENM2, RYR3, XKR4, PCSK2, RASA3, NIBAN1, TBC1D8, VPS41, GLDC,
GRAP2, KSR2, KCNN3, CAMKMT, PHF2, NOX3, OPCML, SEMA4A, SDC2, DLX6-AS1, ZFPM2, ATXN7, ZNF716, NLGN1, TRPC7, SLC22A3, PLXNA2, ROR1, GABARAPL1, FURIN, MYO5A, TBC1D1, LCE3E, SENP7, SLC4A4,
WBP2NL, SEPTIN3, MVB12B, TSBP1, BRAP, SLC35A5, DAB1, RIPK4, GRM1, TC2N, COL11A1, C1QTNF3-AMACR, CDH4, ANO3, TRMT9B, LEPROT, BANK1, MACROD2, LRMDA, SLC20A2, GPN1, GCNT1, NID1, COP1, EPHA7,
TBC1D22A, TBC1D15, LINC02694, KIAA0319, EYA1, LRP8, STMN4, SNX16, EEFSEC, INTS9, EDIL3, LRRIQ1, HS3ST3A1, PRKCE, AOAH, STK32B, FLACC1, CASP8, PRIM2, NAGA, RBMS3, SMAD5, THTPA, ANKRD11, KIF5A,
CPO, FUT4, CAPN14, SP110, TBCD, TBL1XR1, LOC100507431, EYA4, CARMIL1, HLA-F-AS1, CYP3A43, CARS2, CYP7B1, DNM1L, SGSM3, CTNND1, GFRA1, CLSTN2, MKLN1, ABCC6, AFF2, SPTBN1, PLA2G4C, MGAM, FRMPD4,
PCIF1, CDH12, LOC100288974, RGS11, HECW1, VSIG10, PRELID3B, FUT9, TECRL, ARID5B, GPANK1, KCNAB1, HACD2, PCLO, MPRIP, ETV6, SYNGAP1, TAP2, TAS2R19, ARMC7, P2RX6, IMMP2L, PCOLCE2, TMEM51, SPATA7,
NUP210, ABCA1, FEZF1, DTNBP1, ZNF366, KIAA1671, MDGA2, ADAMTS17, FGF14, EPB41L4A, ARHGEF26-AS1, SLAIN1, KCNMA1, TEX101, TSPAN32, PIWIL4, EVA1C, C6orf15, AGBL4, GTF2A1, KDM5B, HPGDS, KIAA1958, ARSG, CERCAM,
PTPRU, MAGOH, SMYD3, TNRC6B, SORCS2, IRAG1, ANGPT2, COL5A3, SH3KBP1, GREM2, MUC22, ANGPT4, ZNF592, PAPPA, SLC38A10, ABCC4, PPFIBP1, WSCD2, SNAPC3, AKAP1, CCDC13, TSPEAR, LOC100506944, KCND2, SPP2,
RBP2, TNR, COPB2, WDR37, SLC30A6, SDK1, GLI2, RBP1, SLEAR, CD44, BTAF1, KDM3B, DHX34, LIPA, RGS6, OLA1, DCC, DGKB, HIVEP2, CHRNA9, CHI3L1, GUCY1A2, ALK, PSD3, EVI5,
DIS3L2, NPR3, KREMEN1, CFAP61, WDR1, PSORS1C1, APBA1, ZCCHC2, FAM81A, EXOC4, KDM1B, TRAPPC3L, PSTPIP2, PTP4A1, RIMS1, DPP10, SCAF1, NYAP2, ATF7, MED26, DSCAM, PARVA, LARS2, ESRRG, ASIC2,
NPC1L1, MICB, COL17A1, TCEA3, POMT2, CHST9, MEST, CYP2C9, PLD1, EEPD1, INPP5J, NRCAM, PRRC2B, NR3C2, PAX5, RGS7BP, SYT2, GCKR, BUD23, PTPRK, DOCK4, STK10, EEF1E1, NYNRIN, SAMD5,
PPP1R1C, CNTN5, IBTK, CALHM5, COL22A1, EXO1, OVCH1, PEPD, DDX18, SEPTIN10, PLCXD3, GALNT16, MAMDC2, NRXN3, RNF11, LOC729911, DDX4, DSTYK, PHACTR2, PIAS1, PRSS48, RPGRIP1L, SNX19, ADGRB3, PREPL,
UNC13A, VAMP4, NOSTRIN, SLC3A1, DGKI, ERC1, PPIE, PRMT7, FOXP1, LOC100507291, TPCN2, EMC2, ZNF512, SPATA31H1, STYK1, PRKCH, CDYL2, SLC24A2, MAML3, TNFRSF8, TMEM131L, FLJ32955, ZFHX2, PCNT, RIN2,
TTC27, MYPN, MYH9, TMEM267, ANKRD12, SMAD5-AS1, ELOVL6, CHEK1, FAM53C, TEAD1, ADAMTS9, VMA12, PLD5, AKAP13, RRAGD, SLIT3, INPP4A, STK24, FSTL4, NINJ2, COL11A2, FOXK1, ZNF750, SGCZ, SLC15A3,
LRRC72, LRP1B, HS3ST2, STARD13, SETD4, ABCC8, MYLK4, TMEFF2, MYO10, ZFAT, CALHM4, ST3GAL3, EHD2, GRIK2, NUCB2, VPS8, MAPK10, SPMAP2, ADTRP, RNF31, HMCN1, NOS2, ERBIN, ZNF365, MUSK,
BSN, LOC100505797, VEPH1, MAPK15, DCLK1, ARAP2, PCDH9, RWDD1, RGS7, STAM2, LRCH1, ROBO1, TCERG1L, DBI, PRPF40A, E2F2, SSTR2, POLR1HASP, PSMB8, KIF6, WHR1, ZSCAN2, DNAH5, CIART, DLEU7,
KIAA1549, PNPLA1, ABCA13, PCDH7, EIF3D, EIPR1, NIN, FOXRED2, FZD6, FYB2, TAP1, CD34, NDUFC2-KCTD14, SPSB1, ZBTB16, SLC8A1, SYT14, ZNF385D, USP12, UNC5C, ZC3HC1, SPTLC3, HOOK1, DIP2A, DTX2P1-UPK3BP1-PMS2P11,
GABRA5, PAM, CD59, EPHB1, MAPRE1, HERC3, TSHZ3, CFB, APOM, SCML4, THSD4, LIMCH1, LATS2, LINGO2, FBXO38, TRDMT1, SANBR, VPS37C, TYRP1, PPIP5K2, C2, PDE7B, WDFY4, RIMKLB, KLHL40,
NOBOX, FRY, C1orf54, DOCK2, WIPI2, TNRC6C, VWDE, KRT71, DDOST, PLEKHG1, MFSD2A, LOC100294145, PRUNE2, VAV3, MASP1, CSF2RB, SLC39A13, KALRN, TMEM184B, RPS6KA2, CALY, NECTIN4, PLEKHA6, PBX3, KIF23,
TOX, SORCS1, FSTL5, JUP, MYO3B, PPP1R9A, MOV10L1, RNF220, LOC100128993, ANGPT1, HIVEP3, EPC1, COL4A1, BBS4, GPC5, DIDO1, RNF39, HK3, PPFIBP2, SLC1A2, JAZF1, USP43, RP1L1, AP3D1, SEPTIN11,
NCOA7, MUC21, TMEM184C, ARHGAP24, GIN1, PLPP3, AMBP, CNGB3, SPATS2L, CLASP1, PPP2R1A, HECW2, PAICS, PTGFRN, NALF1, QDPR, PCCA, LOC145694, CNNM1, LHFPL5, PGM2, TEX29, KLC2, COL27A1, COL1A2,
CCDC150, DGKG, GLIS3, CAMK2D, RSPO3, PARD3, NTN4, TTC23, DYNC2H1, NDUFS5, HNRNPC, RPS6KC1, ABI1, PTN, HERC4, SERGEF, MTREX, REL, ME1, EPHB2, SPI1, SP7, NFYC, RAB3C, MUC6,
SYBU, YEATS2, MAGI1, TTC29, PTPRM, AIRE, HEATR3, NCAM2, ATG5, NOVA1, CDKN2B-AS1, IFT27, CSGALNACT1, ARHGAP12, DDX3X, PDE4B, TDH, URGCP, DAAM1, OTX2-AS1, SRPK1, INSR, FRMD6, DLG2, POLR2J4,
UBR4, DAG1, HCP5, SLC17A6, MGAT3, ACOXL, FAT2, SLC11A1, PELI2, CDK10, MRPL52, DUSP10, AXDND1, GLI3, MBNL2, SLC6A1, EBF4, TTC22, ETNK2, CPNE4, RHOBTB3, ADCY2, HTR2C, ARHGAP15, CADPS,
LOC400685, PRODH, PARP4, NMB, AP2A2, SPMIP7, EGFEM1P, HIBADH, CDKN2B, CDH2, LSMEM1, IL1RAPL1, EGFLAM, TRAPPC10, PARVG, RAP1A, IQSEC2, RNF123, TFEB, KRT35, ADCY8, EYA3, SP2, KIF2A, ANKRD44,
EYA2, SIGLEC5, ANO2, PPM1F, ECT2L, METAP1, RGCC, PTPRB, NFASC, TNRC18, NMNAT2, CHRNA3, CHN2, BARX2, ELAVL2, LOC339622, MYCL, RASAL1, CCDC141, LOC152225, TMEM44, REST, CYYR1, MAN2A1, ALOX12B,
CPQ, HYCC1, LTBP1, XRCC2, F13A1, RGS21, ZSCAN30, TCTA, INSL3, PTPN14, PLK4, COBLL1, GATA4, DOCK10, SLCO1C1, PLEKHM3, DHX29

Gene list: psychotic disorder
A cognitive disorder that involves abnormal thinking and perceptions resulting in a disconnection with reality. (Human Disease Ontology, DOID_2468)
Link: http://jjwanglab.org/gwasdb/gwasdb2/gwasdb2/go_trait/DOID:2468
